# N-Hydroxybutyramide

Organism: Homo sapiens
Source: Probes & Drugs

Targets (5):
- HDAC1 (histone deacetylase 1): biochemical pActivity 5.16
- HDAC2 (histone deacetylase 2): biochemical pActivity 5.05
- HDAC3 (histone deacetylase 3): biochemical pActivity 5.0
- HDAC6 (histone deacetylase 6): biochemical pActivity 5.7
- HDAC8 (histone deacetylase 8): biochemical pActivity 4.58
